Organism: Macaca mulatta
Source: Gene Ontology annotations
Aspect: cellular component
Evidence codes: IEA electronic annotation

Genes annotated directly (1):
- DCPS (decapping enzyme, scavenger): part of, IEA

GO term: m7G(5')pppN diphosphatase complex
A homodimeric protein complex that catalyzes the reaction: 7-methylguanosine-5'-triphospho-5'-pholynucleotide + H20 = 7-methylguanosine-5'-phosphate + polynucleotide.
Identifier: GO:0106095
Synonyms: 7-methylguanosine-5'-triphospho-5'-polynucleotide 7-methylguanosine-5'-phosphohydrolase enzyme; DCS1 decapping scavenger complex; M(7)G(5')pppN pyrophosphatase enzyme; m7G(5')pppN diphosphatase enzyme; m7G(5')pppN pyrophosphatase enzyme
Parent terms: is a phosphatase complex
